Set: Psoriasis vulgaris_Skin tissue_GSE14905
Species: Homo sapiens
Database: Harmonizome dataset GEO Signatures of Differentially Expressed Genes for Diseases
Study: GSE14905
Link: http://www.ncbi.nlm.nih.gov/geo/query/acc.cgi?acc=GSE14905
Set type: disease perturbation
Association: gene-disease associations by differential expression of gene following disease perturbation
Measurement: gene expression by microarray

Increased expression (300):
GMNC, TSPYL3, TRIM78P, OR2B3, CRYGA, OR51B4, EMID1, MAJIN, AARSD1, DLEU7-AS1, LOC440570, SLC38A11, MBD3L2, OR51I1, RASL11A, ST8SIA2, OR7C2, BTN1A1, LINC00620, ZNF865, FSCN3, PRNT, FCGR1A, PPY2P, TMEM145,
DCST1, LINC00261, OR5P2, ZC3H12D, TAS2R8, TREML4, OR10A5, TAAR3P, CCDC177, F9, C9orf57, SLC6A12, LOC100996549, ZNF491, TKTL2, TMEM121B, GARIN6, KIR2DS1, SFMBT2, OR10J1, BMP3, SH3GL1P2, LCT, OR14J1, ELFN2,
CHRNB3, TAAR2, TREML5P, IFNA17, GPR31, LINC00293, TTTY6, CNMD, CCDC54, OMP, TRIM54, KCNJ11, CSH1, TMPRSS12, KIR3DS1, WNT1, LOC51145, FBP2, GPR101, HCAR1, TNFRSF17, LOC100505570, LINC02871, SLC2A2, SPIN2A,
SOX11, PLA2G2D, SLC22A9, SMG7-AS1, LOC100134040, LOC728868, BSN, LUZP4, HBQ1, AGBL1, DEFB127, FSCN2, SPATA19, LOC100287877, MUC16, MAGEA10, LZTS1-AS1, CIROZ, DNAH2, KCNJ16, SYNGR4, GP9, LDHAL6B, COA1, CPA6,
VENTX, OR5K1, KNG1, RPL6P17, FXYD4, DMRTC2, PHOX2B, LOC100132661, LOC441086, CYP11B1, LOC574538, BCAR4, TREH, TAAR1, TMEM235, NOBOX, FLJ22184, EYA1, JAKMIP2-AS1, ANO7, HTR3B, TRPM5, FLJ38576, CYP11A1, PRG3,
SLC17A3, SYCN, NEU3, PLBD1, LINC00543, ELAVL3, LINC00269, OR2H4P, VN1R3, TAS1R2, GATA1, FAM215A, CRX, ISX, SNAP91, VN1R4, DAGLA, TTTY11, JARID2-AS1, DDN, ADAM21, SHOX, PRH1, LINC00319, LOC439951,
GDF1, CAPN9, LOC100131756, LINC02873, LRTM3, TTTY13, SERPINA7, TMED6, LOC100128993, ICAM5, C22orf42, TLX3, NEUROG1, POU3F4, LOC553137, SLC5A4, FLJ38668, GLRA1, NLRP5, LOC100129175, NPPC, TM4SF4, GAB4, ULBP1, PTH2R,
SPRY3, TRIM60, LOC100507461, COX5AP1, CYMP, KCNG2, FBXL22, FOXR1, DGKG, SPMIP2, AQP10, CBY3, LOC285766, FEZF2, LINC00582, TDRD5, LINC00221, PDZD9, HTR1D, PCDHA10, MYO18B, MGC40069, RNFT2, LOC100653005, H4C1,
ZRANB2-AS1, NTSR2, DPY19L1P1, LOC441052, UBE2DNL, TTTY2, CYP2F1, TGM7, LINC00589, LOC100129603, SPAM1, KAAG1, TAS2R50, CYP2B6, GAGE12I, DGCR7, CALCB, OR5I1, VPS13A-AS1, DRD3, LOC100507560, CIMIP5, RFPL3, BRS3, HSF5,
TECTB, RNF133, LOC541473, SYT5, ANKRD60, GPR42, MGC15705, COX7B2, HNRNPF, MKNK1-AS1, REG1CP, LOC642980, SNORA37, SPTA1, LOC100507277, EGOT, SHISAL2A, CBLL2, SIGLECL1, GSG1, UMOD, LOC100130502, IL3, CFAP47, TMC2,
GYPB, MED12L, VWA2, LOC100286922, LINC00334, SLC32A1, TMCO2, LOC729658, LOC729506, GALR2, NPAS4, GNAT1, SNORA71A, COMMD9, CAMKV, DNAH12, C9orf43, GAS2L2, LOC100129455, LOC389247, POU3F3, TMEM272, FHAD1, LINC01816, AIFM3,
LOC100507316, PDE1C, DNAH8, GALNTL6, LOC731157, SERPINA4, DEFB121, ANXA10, CCDC116, RNF186, LOC100506457, GUCA2B, CNTN2, NEGR1-IT1, AQP4-AS1, LOC100507140, LOC643623, LINC00558, CASP16P, FLJ32790, DNASE2B, FLJ16124, LOC400794, ADGRE3, DKFZP564H213

Decreased expression (300):
MED24, B3GALT5, LOC100131864, IQCF1, ABCC12, HLA-DPB2, MTNR1B, BRWD1-AS1, NLRP9, LINC02880, DKFZp451B082, LINC02961, CTU1, PPBPP2, CLRN3, LOC100132570, LOC729173, CFAP74, FLJ90680, FOXB1, STK33, AKAP3, BPIFB1, LOC339166, TRHR,
CST9L, FAM181A, NTRK1, SPMAP2, LOC100240734, ADGRA1, LOC100129449, CNDP1, CATX-1, DSCR4, C18orf15, GPA33, RBMXL2, OR6A2, GAGE3, RHBDL1, NANOS2, LINC00659, ARMC3, KIR2DL4, C1orf87, CRYAA, LOC148709, DEFB125, FER1L6-AS1,
PLAC1, LOC254028, SLIT2-IT1, CLVS1, FLJ35816, OR51M1, VWA5B1, TAAR9, LOC100130278, TRPC4, FRRS1L, STPG2, OR12D3, FLJ32742, MTCL3, LOC145678, LOC285627, LOC729866, ANTXRL, C11orf42, PACRG-AS1, PHEX-AS1, CHRNB4, PKDREJ, ALPI,
LOC100505942, H4C13, NMUR2, GSC, KCNH1, INSL6, MAGEA12, LOC100507156, OR10C1, KRTAP5-2, KCNE1, LOC284080, ASCL3, NLRP6, LOC339539, GPR61, LOC100422781, GCGR, ECEL1, GJA10, SNORA78, PRR7-AS1, LOC283856, CDX4, SLC22A6,
FGF13-AS1, CDHR5, TBR1, IFNA5, ZSCAN10, CCDC158, SCGB1A1, LOC100129620, LOC100130268, GRK7, OR8D1, CSNK1G2-AS1, CACNG2, HCRTR2, PSG2, VN1R5, REG1B, LOC100506885, DDX4, BPIFB4, CHRM4, IFNA16, CACNA1F, RNF148, PEX5L-AS2,
KCNH5, NMBR, SRRM4, TEKT5, LGALS4, IQCF5-AS1, TRPA1, KCNQ2, OR52K3P, LOC151121, PAPOLB, CNTF, CHAT, SRMS, NKX2-3, RIIAD1, FAM30A, CST8, CRB2, ITGAD, LINC00165, LOC100507534, LOC286121, ABCC11, PCDHAC2,
CHIT1, GALR3, CRHR1, OR51B6, CXXC1P1, CST13P, LOC100131347, LOC388942, THPO, FAM222A-AS1, SPPL2C, LINC01551, LOC497256, LOC157740, IQCF2, HCP5B, HAPLN4, PRAMEF12, SERPINA6, KCTD19, LOC100130642, TPTE, LYPD8, SLC16A12, CDH20,
LOC339298, GNRHR, H3C1, LINC00561, LOC284395, RNF215, LOC100128988, BEND4, LOC647323, FAM47A, TAS1R1, ZNF804B, SPATA4, LOC100506526, TRIM55, GPR50, LOC100507468, IFNA21, ADRA1B, LOC283887, ODF1, AFM, AQP4, KCNK4, MAEL,
WDR38, BMP8A, DKFZP547L112, TEX26, TEX26-AS1, FEV, LOC283737, LINC00163, LOC285300, CIB4, EXOC3L4, NAT2, LRRC4B, POU4F2, PCDHGA9, NAALADL2-AS3, LOC100506207, PCDHB18P, CCDC74B, LOC100131170, CASR, LOC729083, LY6G5C, LINC00560, HMCN2,
CPO, MUC5B, GUCY2F, SLCO6A1, LOC729324, FAM66D, TAS2R39, SLC22A2, ATXN7L2, DGKI, MAGEB1, LOC554207, LOC100130051, DIO1, CNGA3, SH2D4B, IFNA7, LOC339593, LINC02901, TRBV21-1, OR7E24, LINC00574, ANKRD34A, LINC00343, LINC00605,
LOC375196, KIAA0509, CCDC122, FAM47B, LOC643711, LOC340178, NKX1-1, BMP10, MC5R, CACNA1B, H4C10P, HPD, RETNLB, CELF4, NUDT16L2P, NECAB1, OBP2A, CFHR5, VSTM1, USH2A, GNG4, LOC100130111, TNNI3K, NPSR1-AS1, LINC00460,
MGC2889, TAL2, LOC400548, CFAP36, MAP1LC3B2, PPM1E, LOC100506235, LHX5, UNC5C, OR7E19P, NDST3, LRIT1, CYLC2, LINC01545, ATP4A, H2BC1, FLJ31104, OR2W1, GPX5, LOC100506571, FAM201A, TAS2R16, ASCL1, CTAGE1, OR2C1
